BFTC905
Homo sapiens, Harmonizome dataset CCLE Cell Line Gene CNV Profiles

Set type: cell line
Association: gene-cell line associations by copy number variation of gene across cell lines
Measurement: copy number variation by microarray

High copy number (445):
NRG3 CYP7A1 NSMAF UBXN2B SDCBP TOX FAM110B PPIH CCDC30 C1orf50 CLDN19 YBX1 P3H1 ZNF691 LOC100129924 ERMAP SVBP LYNX1 LY6D EXOC2 PPCS GUCA2A GUCA2B FOXJ3 ZMYND12
RIMKLA SLC2A1 RRAGC MYCBP NDUFS5 AKIRIN1 FGF12 NAV2 GJA9-MYCBP MACF1 GJA9 RHBDL2 EDN2 HIVEP3 SORCS3 ZFP69B ZNF684 SMAP2 EXO5 ZFP69 BDH1 TMCO2 ZMPSTE24 COL9A2 FYTTD1
RPL35A PPIEL SNORA55 PABPC4 MIR199A1 TMED1 MIR4748 C19orf38 TIMM29 YIPF2 CARM1 METTL4 CBX3P2 NDC80 EMILIN2 LMLN MIR30C1 MIR30E SCMH1 BMP8A PPT1 LPIN2 LOC727896 MIR922 LRCH3
SPC24 RUBCN SMARCA4 DRC9 SLFNL1-AS1 SLFNL1 NFYC-AS1 CTPS1 KCNQ4 ANKRD18DP USP14 THOC1 LDLR HEYL NT5C1A MIR638 QTRT1 ILF3 DNM2 SERPINI2 DLGAP1-AS5 LINC00470 COLEC12 RIMS3 CITED4
NFYC DLGAP1-AS3 ZBBX RLF CAP1 MYOM1 SMCHD1 PDCD10 BCHE SERPINI1 TMEM205 CCDC159 RAB3D PLPPR2 SWSAP1 TSPAN16 TYMS TYMSOS CLUL1 DDX11L10 LOC644669 ADCYAP1 MIR4767 HPCAL4 MYL12B
MYL12A ANGPTL8 KANK2 DLGAP1-AS1 TGIF1 WDR49 ACP5 ZNF653 ZNF627 ELOF1 ODAD3 ELAVL3 CNN1 PRKCSH ECSIT RGL3 EPOR DOCK6 ZNF433 ZNF763 ZNF878 ZNF700 ZNF844 ZNF439 ZNF69
YES1 ADCY8 MFSD2A CFL1 MUS81 EFEMP2 CTSW CCDC85B FIBP FOSL1 CETN1 CATSPER1 EIF1AD BANF1 CST6 NDFIP1 ZNF788P ZNF20 ZNF625-ZNF20 ZNF491 ZNF441 ZNF440 ENOSF1 ZNF490 PPIE
OXCT2 BMP8B C11orf68 DRAP1 ZNF823 ZNF833P SART1 DLGAP1 ZNF791 ACOT6 SLITRK3 VCX3A MIR4770 TRIT1 NLGN4X PUDP TSGA10IP ACOT4 SF3B2 GAL3ST3 DNAL1 DNASE2 SNORD41 FBXW9 MAN2B1
WDR83 DHPS WDR83OS TNPO2 TRIR GET3 IER2 STX10 NACC1 LYL1 TRMT1 STS MYCL PLOD2 PLSCR2 PLSCR5 PLSCR4 PLSCR1 CD248 LINC01192 BMPR2 MIR139 PDE2A ZNF564 RAD23A
GADD45GIP1 SYCE2 GCDH KLF1 FARSA CALR RTBDN MAST1 CLSTN2 BEST2 HOOK2 RIN1 B3GNT1 BRMS1 SLC29A2 DAND5 LOC389906 KLC2 RAB1B JUNB PRDX2 RNASEH2A ZNF442 ZNF563 ZNF709
ARAP1 ZNF799 YIF1A CNIH2 TMEM151A PACS1 CACNA1A CCDC198 NAA30 KIAA0586 DACT1 ATG16L2 STARD10 MIR4692 ZNF443 TIMM9 TOMM20L NPAS4 MRPL11 NFIX PSMA3 ARID4A PSMA3-AS1 DAAM1 ARSL
LOC220729 P2RY6 P2RY2 INPPL1 PHOX2A FOLR2 ACTR10 GOLGA8CP FOLR3 FOLR1 MXRA5 PRKX CCDC87 ACTN3 LINC01546 CTSF ZDHHC24 ARSH ARSD ADGRL1 LOC100507373 CLPB LAMTOR1 ANAPC15 BBS1
RBM4B ARHGEF17 ARSF SPTBN2 ARMH4 LINC00662 SLC35F4 LRTOMT MIR3165 RBM14 CCS RBM14-RBM4 RBM4 PELI3 EFR3A GYG2 DMP1 DSPP OC90 HHLA1 DPP3 LOC283194 RCE1 LRFN4 HPYR1
TOP6BL IBSP IL18BP RNF121 NUMA1 PCAT1 MIR203B MIR203A ASPG KIF26A SYT12 ATP5MJ TDRD9 RD3L PPP1R13B-DT FCHSD2 LOC100129216 KCNQ3 MIR1208 SPARCL1 HSD17B11 NUDT9 DEFB108B C11orf86 AMN
DNAAF11 RIOX1 LOC100133315 HSP90AB3P SLC10A1 CCDC177 CXADRP2 FAM86C1P TMEM71 SLA ZFYVE1 DCAF4 LOC646214 PHF20L1 RHOD TTC9 MED6 ADAM20 ADAM20P1 ADAM21 SYNJ2BP MAP3K9 RBM25 PC TRAF3
ERH PKD2 LOC100289511 SRSF5 SUSD6 PPP1R13B COX16 ADAM21P1 SYNJ2BP-COX16 SLC8A3 PAPLN PSEN1 SMOC1 SPP1 GALNT16 CDC42BPB ANKRD9 ZFYVE21 MIR4309 XRCC3 TECPR2 TG RCOR1 MEPE PCNX1
MARK3 SNORD56B LOC145474 SLC39A9 TRMT61A CKB BAG5 EIF5 SNORA28 NUMB EXD2 PLEKHD1 DPF3 MIR4710 KLC1 CLBA1 CDCA4 GPR132 LINC00605 TNFAIP2 EXOC3L4 SI COA8 SIPA1L1 MIR1207
CCN4 NDRG1 ZNF559 OR7E24 ZNF699 ZNF177 ZNF559-ZNF177 OR7D4 ZNF266 CEP170B VESTAR INF2 AKT1 SIVA1 ADSS1 ZBTB42 PLD4 AHNAK2 TMEM179 C14orf180

Low copy number (363):
GGT1, SYT14P1, CYLC2, CRYBB3, CRYBB2, LHFPL7, POM121L10P, PCDH11X, PIWIL3, TOP1P2, ARID3A, BCRP3, KIAA1671, LOC100128531, LRRC75B, IL1RAPL1, SSBP2, SGSM1, NOAZFP, IL15, SMARCA5, GUSBP5, MIRLET7BHG, B4GALT5, SLC9A8,
C4orf51, MMAA, HHIP-AS1, ABCE1, HHIP, LINC01095, GYPA, PCDH18, LINC00616, SLC7A11-AS1, NOCT, ELMOD2, UCP1, CLGN, MELK, POU4F2, LSM6, RNU6-34P, RNU6-33P, MAB21L2, TMPRSS11BNL, TMPRSS11B, FTLP10, LINGO2, PTGIS,
TMPRSS11F, LOC550113, OLFML3, NKX6-1, USP38, KBTBD11, MIR4475, MIR4540, TMPRSS11GP, OTUD4, ANAPC10, MGARP, NDUFC1, SETD7, SLC7A11, SCOC, SCOC-AS1, TTC29, GRHPR, EBLN3P, WDFY3-AS2, MIR596, CLN8, ABRAXAS1, GPAT3,
HELQ, MRPS18C, GYPE, PCDH10, PAX2, IGLL3P, FREM2, CDS1, HERC5, HERC6, PIGY, PYURF, NAP1L5, FAM13A-AS1, PRMT9, SPACA5, SPACA5B, RBMY1A3P, MIR4451, APTX, TMEM184C, MYO5B, RAB33B, PLRG1, FGG,
FGA, LRAT, RBM46, PRSS48, SNORD73A, MIR4476, WDFY3, ELF2, TRMT10B, EXOSC3, ARHGEF10, TIGD2, DUX4L7, GPRIN3, TBC1D9, HERC3, SFRP2, TLR2, RNF175, MIR4799, SMAD1, EDNRA, MIR3140, ST6GAL1, FREM3,
SNCA-AS1, MMRN1, TMEM215, FGB, ANXA2P1, TIGD4, TOMM5, ZBTB5, RPS3A, SH3D19, MIR4453HG, MIR4453, FAM95C, LATS2, LRP5L, GYPB, PPM1K, FHIP1A, TAF1L, LINC00499, ZIM3, DUXA, ZNF264, MND1, TRIM2,
FBXO10, IGFBPL1, ALDH1B1, PABPC4L, BCL2L11, PPFIA2, FAM201A, MRPL4, SNCA, ZCCHC7, USP29, MIR548T, POLR1E, FHDC1, RNF150, DCAF10, GAB1, ANKRD18A, SLC25A51, ALLC, TMEM154, FAM13A, NBDY, ALK, DCHS2,
TZMP1, TOPORS, NDUFB6, ARFIP1, FBXW7, SLC10A7, RIGI, TMEM131L, FRMPD1, SLITRK2, MYOM2, ACO1, FAM226A, FAM226B, NAP1L2, NAP1L6P, PABPC1L2A, PABPC1L2B, PHKA1, MAP2K4P1, CHIC1, TSIX, CDX4, XIST, ZNF827,
OXR1, ZNF595, UPRT, RLIM, FTX, MIR545, MIR421, MIR374C, MIR374B, MIR374A, ZCCHC13, PBDC1, LINC00891, LOC100132741, MAML3, ZNF718, DCLK2, PGK1, COX7B, MAGT1, TAF9B, PGAM4, CYSLTR1, TTC3P1, MAGEE2,
JPX, FGF16, SLC16A2, MIR384, MAGEE1, CITED1, RPS4X, OGT, TAF1, INGX, ARHGAP10, UBE2NL, NEXMIF, PIN4, ERCC6L, CXCR3, GCNA, RPS26P11, ITGB1BP2, GJB1, NONO, ZMYM3, ATP7A, GDPD2, ARR3,
RAB41, PDZD11, KIF4A, DLG3, FLJ44635, HDAC8, RTL3, IL2RG, FOXO4, CXorf65, SNX12, SLC7A3, NR3C2, ZDHHC15, P2RY4, AWAT1, IGBP1, ABCB7, SPIN4, ASB12, AMER1, MIR1468, LINC01278, MIR4328, P2RY10,
LPAR4, MED12, NLGN3, SHB, TEX11, PRRG1, SRPX, CNTNAP3, ATRX, FRMD8P1, LAS1L, ZC4H2, MTMR8, RTL5, CHST11, NALF2, EFNB1, SPANXN2, SPANXN1, LRBA, UBE2DNL, ZC3H12B, YIPF6, MIR676, GPR174,
ITM2A, GATB, HLA-DRB6, SATL1, PJA1, POF1B, ZNF711, STARD8, NOMO1, MIR548M, NPIPA1, AWAT2, TENT5D, NAP1L3, EDA2R, AR, EYA2, MIR223, ARHGEF9, OTUD6A, SH3BGRL, PDXDC1, FAM133A, TGIF2LX, ABCG2,
LOC643486, DLG2, KLHL4, CPXCR1, POU3F4, CCZ1, APOOL, BRWD3, SLC39A11, HMGN5, MIR1539, SNORD58B, RPL17, SNORD58A, SNORD58C, RPL17-C18orf32, C18orf32, TSHZ1, PTGR3, NAA15, TBX22, CYLC1, HDX, HEPH, ACAA2,
SCARNA17, CHM, MIR4744, INPP4B, VSIG4, FOXD4, SMIM21, LIPG, LOC100131655, LINC00908, PABPC5, ZNF236, DGAT2L6
